# Slc12a6

Organism: Mus musculus
Source: miEAA, miRTarBase mature

microRNAs (2):
mmu-miR-24-3p, mmu-miR-7b-5p
